Organism: Mus musculus
Source: Mouse Genome Informatics, Mammalian Phenotype annotations of single-gene genotypes

Genes whose perturbation gives this phenotype (2):
- Cyp19a1 (cytochrome P450, family 19, subfamily a, polypeptide 1): Cyp19a1<tm1Sih>/Cyp19a1<tm1Sih> PMID:12845227
- Iftap (intraflagellar transport associated protein): Iftap<tm1b(KOMP)Wtsi>/Iftap<tm1b(KOMP)Wtsi> PMID:30521625

Further genes annotated to more specific terms (18):
- Esr2 (estrogen receptor 2 (beta))
- Afp (alpha fetoprotein)
- Ggt1 (gamma-glutamyltransferase 1)
- Pate4 (prostate and testis expressed 4)
- Hoxd (homeobox D cluster)
- Fos (Fos proto-oncogene, AP-1 transcription factor subunit)
- Dmrta1 (doublesex and mab-3 related transcription factor like family A1)
- Adamtsl2 (ADAMTS-like 2)
- Six6 (sine oculis-related homeobox 6)
- Wfs1 (wolframin ER transmembrane glycoprotein)
- Semg1 (semenogelin 1)
- Tgm4 (transglutaminase 4 (prostate))
- Esr1 (estrogen receptor 1 (alpha))
- Grm7 (glutamate receptor, metabotropic 7)
- Chrm2 (cholinergic receptor, muscarinic 2, cardiac)
- Oprm1 (opioid receptor, mu 1)
- Dcaf8 (DDB1 and CUL4 associated factor 8)
- Olfm1 (olfactomedin 1)

Phenotype: abnormal copulation behavior
any behavioral anomaly in the act of sexual union that normally enables the transfer of ejaculate (sperm) from male to female, sometimes resulting in the fertilization of an egg
Identifier: MP:0009697
Synonyms: abnormal coital behavior; abnormal coital behaviour; abnormal coitus behavior; abnormal coitus behaviour; abnormal copulation behaviour; abnormal copulatory behavior
Parent terms: is a abnormal sexual interaction
Child terms with annotated genes: abnormal copulatory plug deposition (12); abnormal intromission (5); abnormal mounting behavior (6)
